COLO679
Homo sapiens, Harmonizome dataset CCLE Cell Line Gene Mutation Profiles

Set type: cell line
Association: gene-cell line associations by mutation of gene in cell line
Measurement: gene mutation by hybrid capture sequencing

Genes (127):
NR1H2, ALPK2, AKAP12, NCAM1, CSF3R, CREB3L2, PXDN, ADAM28, CDC42BPG, MECOM, TEC, VEGFC, STK31, SRPK1, FBN2, NIN, PHF3, TBX18, MYO3B, DFFB, ADAM17, CSNK1D, BCR, CSMD3, TTN,
ALPK1, GUCY2C, PRKCA, STK25, MAST1, HDAC6, ATP13A5, ITPR1, MAML2, TP63, AAK1, MAP3K1, AMZ2, NPM1, AFF3, GRIN2A, NUP214, FZD1, UNC79, KDM5A, SEPTIN6, ATM, NEK3, MYH11, WNK1,
EIF4E, FGFR2, TMEM123, NTRK2, CARD10, ROBO2, NPRL2, PTPN11, RGS22, AKAP9, COL3A1, ITGB6, BCL11A, LRP2, MAF, FGFR3, PRKCH, AURKC, GHR, GRIA3, KLK7, DNAH8, ADGRG4, MAML3, SPEN,
BRAF, NRK, PKHD1, BTG1, FN1, MAPK14, BCL3, PML, ADAMTS20, EDN1, TRPS1, PIP5K1B, ERN2, PMS1, UHMK1, NCOA3, FLNC, MAP3K14, SP140, ERBB4, SEPTIN3, ERG, TAB1, CLTCL1, PAX3,
PIK3C2G, DCLK1, SMAD7, MED13L, TENM1, MAPK4, STK33, MAPKAPK3, HIF1A, NOTCH2, PRKDC, ILK, OBSCN, ZFYVE9, TSHR, FLI1, PPP3R1, NLRP3, RASGRF1, DAB1, MUSK, HNF1A, EPHA6, GRIN2B, AMHR2,
MAP3K5, MSH3
